triglyceride-rich lipoprotein particle clearance
Bos taurus, Gene Ontology annotations

The process in which a triglyceride-rich lipoprotein particle is removed from the blood via receptor-mediated endocytosis and its constituent parts degraded.

Identifier: GO:0071830
Parent terms: is a plasma lipoprotein particle clearance
Child terms with annotated genes: chylomicron remnant clearance (2); intermediate-density lipoprotein particle clearance (1)
Aspect: biological process
Evidence codes: IEA electronic annotation; ISS sequence or structural similarity

Genes annotated directly (1):
- APOE (apolipoprotein E): involved in, IEA; ISS

Further genes annotated to more specific terms (1):
APOC2
